# LFQ-upCtrl 1.5

Organism: Homo sapiens
Source: Enrichr library Enrichr Users Contributed Lists 2020
Set type: gene lists contributed by users
Resource: https://maayanlab.cloud/Enrichr

Genes (30):
IGHV1-69, B4GALT1, IGHV1-45, TUBA4A, IGHV1-38-4, IGLC3, IGHV1-3, PLTP, IGLC6, IGHV1-24, IGLC2, IGHV1-18, IGHV1-69-2, IGHV1-69D, DYNLL1, IGHV1-46, SCGB3A1, IGHV1-8, IGHV1OR15-1, IGLL5, ZG16B, IGHV1-58, IGHV1OR15-9, PGLYRP2, IGHV1OR21-1,
IGLL1, ETFB, IGHV1-2, RAB14, PTX3
